Organism: Schizosaccharomyces pombe
Source: PomBase single-locus phenotype annotations

Genes whose perturbation gives this phenotype (1):
- rga7 (Rho-type GTPase-activating protein Rga7): rga7(277-695) (partial_amino_acid_deletion, Not assayed or wild type, microscopy) PMID:30840879

Further genes annotated to more specific terms (1):
- blt1 (ubiquitin domain-like protein Blt1)

Phenotype: abolished protein localization to plasma membrane at cell division site during vegetative growth
A cell phenotype observed in the vegetative growth phase of the life cycle in which the localization of a protein to the plasma membrane surrounding the cell division site is abolished.
Identifier: FYPO:0006936
Synonyms: abolished protein localisation to plasma membrane at cell division site during vegetative growth; abolished protein localization in plasma membrane at cell division site during vegetative growth; abolished protein localization to cell membrane at cell division site during vegetative growth; protein localization to plasma membrane at cell division site abolished during vegetative growth
Parent terms: is a abolished protein localization to plasma membrane during vegetative growth; is a abnormal protein localization to plasma membrane at cell division site during vegetative growth
Child terms with annotated genes: abolished protein localization to plasma membrane at cell division site during mitotic interphase (1); abolished protein localization to plasma membrane at cell division site during mitosis (1)
